Gene set: Idiopathic urticaria
Species: Homo sapiens
Database: Enrichr library DisGeNET
Set type: genes associated with a disease
Resource: https://www.disgenet.org

Genes (11):
- TLR4 (toll like receptor 4)
- CALCA (calcitonin related polypeptide alpha)
- CCL2 (C-C motif chemokine ligand 2)
- FLG (filaggrin)
- IGHE (immunoglobulin heavy constant epsilon)
- CXCL8 (C-X-C motif chemokine ligand 8)
- SOCS3 (suppressor of cytokine signaling 3)
- VEGFA (vascular endothelial growth factor A)
- FCER2 (Fc epsilon receptor II)
- ENPP3 (ectonucleotide pyrophosphatase/phosphodiesterase 3)
- TNF (tumor necrosis factor)
